Hand foot uterus syndrome
Homo sapiens, Enrichr library Rare Diseases AutoRIF Gene Lists

Set type: genes associated with a disease
Resource: https://amp.pharm.mssm.edu/geneshot/

Genes (14):
- SKAP2 (src kinase associated phosphoprotein 2)
- HOXA13 (homeobox A13)
- EPHA7 (EPH receptor A7)
- CYCS (cytochrome c, somatic)
- GSDME (gasdermin E)
- HOXA5 (homeobox A5)
- HOXA11 (homeobox A11)
- HOXA2 (homeobox A2)
- TRIO (trio Rho guanine nucleotide exchange factor)
- EVX1 (even-skipped homeobox 1)
- CHIA (chitinase acidic)
- GARS1 (glycyl-tRNA synthetase 1)
- NRXN1 (neurexin 1)
- HOXA3 (homeobox A3)
